TWIST2 (twist family bHLH transcription factor 2)
Homo sapiens, ChEA3 tissue library, cervix

Content: genes co-expressed with the factor in samples of this tissue

Co-expressed genes (300):
AXIN2 AGTR1 CD248 RBM24 RSPO3 PWWP3B FGF7 NFATC4 MEDAG PLAAT5 COL1A2 WT1 AC026369.1 IRS1 TPST1 ADAM33 HOXD13 WNT2 TMOD1 GPC6 PRRX1 COL24A1 RAB23 CXCL12 PCDHB3
TWIST1 ANGPTL2 ANPEP C1R FAM162B EVX2 CNRIP1 CPXM1 ADAM23 PDGFRA PRUNE2 PAM SMPDL3A MXRA8 MASP1 PARVA DCN COL14A1 CLDN23 NIPAL2 GPRASP2 SERPINF1 FMOD COPZ2 RNF144A
LIMS4 DCAF12L2 PCDHA3 CYBRD1 VAT1L SNAP91 MAP1A FAM20A ZCCHC24 PCDHB5 CAPN6 RP11-578F21.10 PCDHGB4 SPHKAP PCDHA6 DPYSL3 ZEB1 CA12 C1S PGM5P4 PLPP1 TRPC3 SLC2A10 XPNPEP2 PCDHB7
PCDHGA2 HFM1 SOBP S1PR3 PCDHGB2 SNX9 DIRC1 GSC PLPP4 MRAS MSX2 KANK2 HSPB6 HOXD12 MMP2 RET PCDHA7 WBP1L PCDHGA3 FAM131B GSTA4 METTL24 USP9YP21 SERTM1 MAPK10
ITM2B SALL1 SPON2 TIMP2 FBLN1 ATP8B2 PCDHGB7 SHISA4 NDN THY1 ADAMTS5 HEPH DIXDC1 ANTXR1 SH3PXD2B CTSO GTF2IP4 PF4V1 NLGN1 HGF PCDHA8 LRCH2 DACT1 TAC1 CEMIP
PENK CTTNBP2 NPR2 TMEM100 AMOT ABCA8 GAS1 SLC40A1 CALD1 SLC2A12 C1QTNF5 SYNDIG1 CNTN4 BCL2L10 PCDHB4 TCEAL2 POMC MAGEH1 ADAMTS1 TBC1D3E MAP1B STON1 RP11-798K23.5 CLMP BEND6
PDZRN3 EMILIN1 PALLD CTSK RANBP9 RSPO1 SFRP1 RPS6KA2 LUM MTCL3 SGCE OLFML2B WIPI1 ZMAT4 PCDHGA12 ASCL1 H2BW2 SELENOP GDF10 KERA SYNC VGLL2 BRINP1 MICU3 HOXA13
NDNF RFX8 LRFN5 PROS1 PBXIP1 TM6SF2 KCND2 EVA1B LOC100421166 COL6A3 RHOQ SGIP1 EBF3 PCDHGA11 PAMR1 AASS NEFM ISLR PCDHGA4 MAN1A1 COL6A2 RBMXP4 SSC5D OLFML3 PTGFR
CRHR1 CPZ SERPING1 SLC7A8 NBL1 RASL12 BACE1 BBS9 CDO1 ADAMTS7 TMEM196 TMEM132D EFEMP2 FBLN5 LRRC66 RP11-137N23.1 PDGFRL SERINC1 DOK5 TPT1 LL0XNC01-240C2.1 MAGED4B ABCA6 TCEAL7 IGFBP4
APBB1 CLIC4 SLC26A10P TEAD2 WWTR1 FNDC4 KCNK2 ZNF454 THBS2 TSHZ1 ST6GALNAC5 FAP XG DIRAS3 TMEM204 HSPB2 TMEM35A SGCB MAP6 MAF LTBP1 RP5-981L23.2 HSD17B14 PHYH MAGED4
ST8SIA2 TMEM252 MKX PTGDR ZIM2 HPSE2 AKAP19 TMEFF1 OSR2 GNA14 CFH RP11-848P1.7 TRPA1 FRZB DUSP26 PURG FAM114A1 MAP3K5 AEBP1 ZNF521 RP11-703I16.3 MLC1 CYS1 MDFIC RXFP1
ZNF804A DBX2 C11orf87 SERP2 COL6A1 PCDHA13 FSTL1 LCNL1 IL1R1 TMEM200A APPL2 KIF3C ASAP3 ATP5PBP5 ANO10 TSPAN9 CCDC71L HYDIN2 B3GALNT2P1 SCPEP1 ZNF502 PRKAR1A MSTN PCDHGB3 HMCN1
